YY1 26981420 ChIP-Seq C2C12 Mouse Muscle
Mus musculus, Enrichr library ChEA 2022

Study: PMID:26981420
Set type: target genes near binding peaks of a transcription factor in ChIP experiments
Resource: https://maayanlab.cloud/chea3/

Genes (1811):
Aagab, Aar2, Aars2, Aarsd1, Abca5, Abcb8, Abce1, Abhd10, Abhd12, Abi1, Abl1, Abl2, Abr, Abraxas2, Acin1, Ccr10, Aco2, Acot2, Acot8, Acp2, Acta2, Actg1, Actr1a, Actr3, Actr3b,
Actr8, Acyp2, Adamts14, Adap2, Adcy6, Adcy7, Adk, Adnp, Adprh, Afg1l, Aftph, Agpat3, Ahcyl1, Aip, Akap10, Akap8, Akna, Akr1a1, Aktip, Alad, Aldh7a1, Alg1, Alg11, Alg12, Alg3,
Alg8, Alg9, Alkbh1, Alkbh3, Alkbh5, Alkbh8, Alms1, Aloxe3, Amd1, Ammecr1l, Anapc1, Anapc7, Angptl2, Ankfy1, Ankrd1, Ankrd13c, Ankrd37, Ap1g1, Ap2b1, Ap3d1, Ap5b1, Ap5s1, Apbb1, Apc, Aph1a,
Api5, Arcn1, Arf1, Arf3, Arfgap1, Arfgap2, Arhgap1, Arhgap11a, Arhgap19, Arhgap23, Arhgdia, Arid2, Arid3a, Arid4a, Arid5b, Arl2, Arl4d, Armc7, Armc8, Arnt, Dok1, Asap1, Asb13, Aspscr1, Asxl1,
Atad2, Atad5, Ate1, Atf1, Atf4, Atf6b, Atf7, Atf7ip, Atg14, Atg16l1, Atg16l2, Atg4b, Atg4c, Atg4d, Atl2, Atp13a1, Atp6v0a1, Atp6v0c, Atp6v0d1, Atp6v1f, Atpaf2, Atxn1, Atxn10, Atxn7l2, Aup1,
B3gnt2, B4galt3, Babam1, Bag5, Bag6, Banp, Baz2a, Bbs1, Bbs10, Bcar1, Bcas2, Bcl2l1, Bcl2l13, Bend6, Bicd2, Bin1, Birc6, Blcap, Blnk, Bloc1s2, Bloc1s5, Bmp1, Bnip1, Bola1, Bop1,
Bptf, Brca2, Brd2, Brpf3, Bsdc1, Bsg, Btf3, Btn1a1, Btrc, C1d, Cacnb3, Cacng1, Cactin, Cacybp, Calcoco1, Calhm5, Calm2, Camkk2, Camta2, Cant1, Capn7, Caprin1, Capza1, Casp6, Cast,
Catsperd, Cbl, Cbx1, Cbx5, Cc2d1a, Ccar1, Ccdc117, Ccdc12, Ccdc124, Ccdc134, Ccdc142, Ccdc157, Ccdc167, Ccdc174, Ccdc186, Ccdc25, Ccdc43, Ccdc71, Ccdc91, Ccdc9b, Ccm2, Ccn4, Ccnk, Ccnl2, Ccnt1,
Ccnt2, Cct3, Cct5, Cct6b, Cct7, Cd82, Cdan1, Cdc23, Cdc45, Cdip1, Cdk10, Cdk17, Cdk4, Cdk5, Cdk5rap2, Cdk9, Cdkal1, Cdkl3, Cdkn1a, Cebpz, Celf1, Cenpb, Cenph, Cenpo, Cenpt,
Cenpx, Cep112, Cep170, Cep19, Cep250, Cep350, Cep57, Cep85, Cers5, Cfap36, Cflar, Chaf1a, Chchd1, Chchd2, Chchd5, Chchd6, Chd9, Chfr, Chkb, Chn1, Chrac1, Chrna1, Chrnb1, Chtf8, Chtop,
Ciao3, Ciapin1, Cipc, Cirbp, Cisd1, Clcf1, Clcn3, Clk1, Clk4, Clpb, Clpp, Cltc, Cmtm3, Cnnm2, Cnot1, Cnot2, Cnpy3, Cntrl, Coa3, Coasy, Cog1, Coil, Col12a1, Col1a2, Colgalt1,
Commd1, Commd9, Copg2, Cops4, Cops5, Cops6, Copz1, Coq3, Coq5, Cox20, Cox6a1, Cox7c, Cox8a, Cpeb4, Cpne1, Cpox, Cpsf2, Cradd, Crat, Crebl2, Crebrf, Crk, Crkl, Crlf3, Cryz,
Csad, Csde1, Cse1l, Csnk1a1, Csrnp2, Cstf1, Cstf2t, Cstf3, Ctc1, Ctcf, Ctdp1, Ctdsp2, Ctdspl2, Ctns, Cttnbp2nl, Cuedc2, Cwc22, Cwc25, Cwc27, Cxxc1, Cyb561a3, Cyb561d1, Cyb5d1, Cyb5d2, Cyb5rl,
Cyp1b1, Cyth1, Dapk3, Dars2, Daxx, Dbnl, Dcaf12, Dcaf15, Dcaf8, Dcp1a, Dctn1, Dctn6, Ddah2, Ddb1, Ddit3, Ddit4, Ddr1, Ddx17, Ddx18, Ddx23, Ddx39b, Ddx3x, Ddx41, Ddx46, Ddx47,
Ddx5, Dedd, Dek, Deptor, Dera, Derl2, Dgcr2, Dhps, Dhx30, Dhx35, Dido1, Dis3, Dlgap1, Dmac2, Dnaaf5, Dnaja3, Dnajb4, Dnajc11, Dnajc17, Dnajc30, Dnajc4, Dnajc7, Dnajc8, Dnlz, Dnm3,
Dnmbp, Dnph1, Dnttip2, Dock5, Dock9, Dohh, Dolk, Dot1l, Dpagt1, Dpf2, Dph3, Dpy19l4, Drc8, Dse, Dstn, Dtna, Dtx3, Dus3l, Dusp28, Dusp6, Dync1i2, Dync1li2, E2f7, Eaf1, Ebag9,
Ech1, Eci1, Ecpas, Ecsit, Edc4, Eef1a1, Eef1b2, Eef1e1, Eef2, Eeig2, Ehbp1l1, Ehd3, Ehmt1, Eif1, Eif2a, Eif2b1, Eif2b4, Eif2b5, Eif3b, Eif3e, Eif3i, Eif4a1, Eif4b, Eif4ebp2, Eif4g2,
Eif5, Eif5a, Elob, Elp5, Elp6, Emc1, Eme1, Emp2, Emp3, Emsy, Enkd1, Eno1, Eno3, Ensa, Enthd1, Ep300, Epb41l1, Epb41l4a, Epc2, Eps15l1, Epo, Eral1, Ercc8, Ereg, Ergic1,
Ergic2, Erh, Erp29, Esd, Espl1, Esyt2, Etfrf1, Ewsr1, Exd2, Exoc4, Exoc7, Exosc1, Exosc10, Exosc2, Extl2, Extl3, Fads3, Faf2, Fahd1, Fam117a, Fam161a, Fam161b, Fam185a, Fam193b, Fam204a,
Fam219b, Fam229b, Fam234a, Fam53a, Fam98b, Fancd2, Fancl, Fars2, Farsa, Fastk, Fastkd2, Fbxl18, Fbxl19, Fbxo11, Fbxo21, Fbxo3, Fbxo31, Fbxo36, Fbxo38, Fbxo45, Fbxo48, Fbxo7, Fbxw2, Fbxw9, Fdx2,
Fem1a, Fer, Fhod1, Fig4, Fis1, Fiz1, Fkbp3, Flad1, Fmc1, Fn1, Fnbp4, Foxj2, Fpgs, Fscn1, Fubp1, Fus, Fuz, Fxn, Fxr1, Fzr1, G3bp1, Gabarapl2, Gabpb2, Gadd45b, Gadd45gip1,
Galc, Galk1, Galns, Ganc, Gatad2b, Gatb, Gatd1, Gbf1, Gdf15, Gdi1, Gemin4, Gemin6, Gfer, Gfod1, Ggta1, Gigyf2, Gins2, Git2, Gk5, Glce, Glg1, Gli1, Glo1, Glyr1, Gna11,
Gnai3, Gnas, Gng10, Gnl3l, Gnpat, Gosr1, Gpank1, Gpatch3, Gpatch4, Gpatch8, Gpbp1l1, Gpn1, Gpr107, Gpr137, Gpr155, Gps2, Grn, Grwd1, Gspt1, Gtf2a1, Gtf2b, Gtf2f1, Gtf2i, Gtf3c2, Gtf3c5,
Gtf3c6, Gtpbp1, Gtpbp10, Gucd1, Gusb, H2bc6, H4c6, H4c8, Hacd2, Hadhb, Haus2, Hax1, Hcfc1, Hdgfl2, Hdhd3, Hdlbp, Heatr3, Heatr6, Hemk2, Hexim1, Hexim2, Hgh1, Hgs, Hic2, Hif1an,
Hinfp, Hint3, Hmga2, Hmgcl, Hmgxb4, Hnrnpa0, Hnrnpa2b1, Hnrnpa3, Hnrnpc, Hnrnpd, Hnrnph3, Hnrnpk, Hnrnpm, Hnrnpul1, Cpd, Hoxa7, Hoxb5, Hsf2, Hsp90ab1, Hspa9, Hspbp1, Htatsf1, Htt, Dap, Idh3b,
Idh3g, Ier2, Ier3, Ier5l, Ifitm3, Ifrd2, Ift56, Ift80, Ift81, Igfbp6, Ighmbp2, Ilf3, Immp1l, Imp4, Ing3, Ing4, Inip, Ino80, Ino80b, Ino80e, Inpp5b, Inpp5e, Insig2, Ints2, Ints3,
Ints7, Ints9, Ip6k1, Ipo8, Ipo9, Ippk, Irak1, Irf2bp2, Ist1, Itga5, Itgb4, Itpa, Itprid2, Itpripl2, Itsn2, Ivd, Iws1, Jmjd6, Jrk, Jtb, Jun, Junb, Jund, Jup, Kansl1,
Kansl2, Kat5, Kat6a, Kat6b, Kat7, Kat8, Katnb1, Kbtbd4, Kbtbd8, Kcnj12, Kcnmb4, Kctd11, Kctd17, Kdm2a, Kdm3a, Kdm3b, Kdm5c, Kdm6a, Khdc4, Khdrbs1, Kif20a, Kif20b, Kif24, Kif2c, Kif5b, Klhdc2,
Klhl11, Klhl31, Kmt2b, Kmt2d, Kmt2e, Kmt5a, Kmt5b, Knl1, Knstrn, Kpna6, Kpnb1, Kptn, Krt19, Krt86, Krtap4-1, L3mbtl2, Lama5, Lamtor2, Larp7, Lars2, Lats1, Lbh, Ldha, Lemd2, Lemd3, Lgals3,
Limk2, Lims2, Lin54, Lin7c, Lin9, Lman1, Lman2, Lmf1, Lmf2, Lmna, Lmnb2, Lmtk2, Loxl1, Loxl2, Lpar6, Lpin3, Lrguk, Lrif1, Lrrc20, Lrrc41, Lrrc49, Lrrc8a, Lrriq3, Lrrk2, Lrsam1,
Lrwd1, Lsm14b, Lsm7, Lsmem1, Lsp1, Luc7l, Luc7l3, Lurap1, Ly6e, Lyplal1, Lyrm2, Lyrm7, Lyset, Macrod1, Maea, Maf1, Maff, Mafk, Magoh, Maip1, Man1a2, Man2c1, Manf, Maoa, Map1lc3b,
Map2k5, Mapk1, Mapk6, Mapk7, Marcks, Mark3, Maz, Mbip, Mbtd1, Mcm5, Mcm6, Mcm7, Mcmbp, Mdc1, Mdp1, Me2, Med1, Med13, Med15, Med16, Med21, Med24, Med25, Med27, Med29,
Med6, Mef2a, Mef2d, Meig1, Men1, Metap1d, Mettl16, Mettl22, Mettl25, Mettl3, Mettl4, Mettl9, Mff, Mfn1, Mgam, Micall1, Micu2, Midn, Mief1, Mkln1, Mks1, Mlec, Mlx, Mmab, Mmadhc,
Mmd, Mmp14, Mnt, Mocs2, Mok, Mon1b, Morf4l1, Morn1, Morn4, Mospd3, Mpc2, Mphosph6, Mpst, Mrpl1, Mrpl10, Mrpl11, Mrpl19, Mrpl2, Mrpl22, Mrpl35, Mrpl36, Mrpl38, Mrpl39, Mrpl42, Mrpl45,
Mrpl46, Mrpl51, Mrpl52, Mrpl54, Mrpl58, Mrpl9, Mrps10, Mrps12, Mrps14, Mrps15, Mrps18a, Mrps2, Mrps22, Mrps27, Mrps30, Mrps28, Mrps35, Mrps5, Mrps7, Mrps9, Mms19, Msantd2, Msantd3, Msh5, Msl1, Mta3,
Mtch2, Mtdh, Mterf4, Mtf2, Mtfp1, Mtg1, Mthfd2, Mthfr, Mtmr4, Mtmr9, Mto1, Mtpap, Mtrex, Mtss1, Mtx1, Mtx3, Mybbp1a, Mycl, Mydgf, Myef2, Myh10, Myh9, Myl12a, Myl12b, Myl6,
Myl6b, Mynn, N4bp1, N4bp2l2, Naa15, Naa16, Naa25, Naa60, Naca, Nacc1, Nagpa, Nanp, Napepld, Narf, Nasp, Naxd, Nbas, Nbr1, Ncbp3, Ncoa5, Ncor1, Ndc80, Ndel1, Ndrg3, Ndufa2,
Ndufa5, Ndufa6, Ndufa9, Ndufaf8, Ndufb5, Ndufb8, Ndufc1, Ndufs2, Ndufs4, Ndufs6, Ndufs7, Ndufs8, Ndufv1, Necap1, Nelfa, Nelfb, Nemp1, Net1, Nf1, Nfe2l1, Nfe2l2, Nfic, Nfkbib, Nfkbil1, Nfu1,
Nfyb, Nfyc, Ngdn, Nhp2, Nisch, Nme1, Nmt1, Nob1, Nol11, Myc, Nol9, Nop2, Npc2, Npm3, Nr1d1, Nr2c2ap, Nr3c1, Nr4a3, Sf1, Nrde2, Nsfl1c, Nsl1, Nsmf, Nsrp1, Nsun4,
Nt5c, Nt5m, Ntmt1, Nucb1, Nucks1, Nucleolin, Nudcd3, Nudt3, Nufip2, Nup107, Nup155, Nup160, Nup205, Nup214, Nup35, Nup37, Nup43, Nup50, Nup88, Nup93, Nupr1, Nus1, Nusap1, Nxph4, Oard1,
Oaz1, Ociad1, Odf2, Odf2l, Ogfod1, Ogfod2, Ogg1, Os9, Osbpl11, Osbpl8, Osbpl9, Otogl, Otop3, Otub1, Ovca2, Oxa1l, Oxld1, Oxsr1, Pabpc1, Pacsin3, Pafah1b1, Pak4, Pank4, Papolg, Pask,
Pbxip1, Pcbp1, Pced1a, Pcgf1, Pcgf2, Pcif1, Pcnt, Pdcd11, Pdcd2l, Pde4b, Pde4d, Pde4dip, Pdf, Pdhb, Pdhx, Pdk2, Pdpk1, Pdss1, Pdss2, Pef1, Pelp1, Per1, Pes1, Pex14, Pex19,
Pex26, Pex7, Pfdn1, Pfdn2, Pfdn4, Pfdn5, Pfdn6, Phb2, Phf12, Phf21a, Phf23, Phf5a, Phf8, Phyh, Phykpl, Pias1, Pias4, Pick1, Pidd1, Piezo1, Pigk, Pigt, Pigu, Pigv, Pik3c3,
Pik3ip1, Pip4k2b, Pip4p1, Pip5k1b, Pitpnm1, Pitrm1, Pla2g6, Plec, Plekhg4, Plekhj1, Plgrkt, Plin3, Plk4, Plod3, Plpbp, Plpp1, Plpp5, Plscr1, Plxnd1, Pnisr, Pnkd, Pnn, Pnpla6, Pnpo, Pnpt1,
Pnrc1, Pnrc2, Poc5, Poglut1, Pogz, Rpa2, Polr2d, Polr3d, Polrmt, Pou2f1, Ppia, Ppib, Ppie, Ppil4, Ppm1g, Ppp1cc, Ppp1r10, Ppp1r12a, Ppp1r12b, Ppp1r14b, Ppp1r15b, Ppp1r18, Ppp1r21, Ppp1r35, Ppp1r3f,
Ppp1r8, Ppp2r2a, Ppp2r2d, Ppp2r3c, Ppp2r5c, Ppp3cb, Ppp4r3a, Ppp4r3b, Pprc1, Ppt1, Ppwd1, Ppy, Prcc, Prdm10, Prdx1, Preb, Prepl, Primpol, Prkaa1, Prkag1, Prkcsh, Prkdc, Prmt5, Prmt7, Prpf18,
Prpf38a, Prpf38b, Prpf8, Prpsap1, Prr13, Prr14, Prrc2b, Prrc2c, Prss23, Psat1, Psma2, Psmb1, Psmb4, Psmb5, Psmb6, Psmb7, Psmc3, Psmc4, Psmc5, Psmc6, Psmd11, Psmd12, Psmd14, Psmd4, Psmd5,
Psmd7, Psme3, Pspc1, Ptbp1, Ptbp3, Ptcd3, Ptma, Ptms, Ptpa, Ptpn21, Ptpn22, Ptpre, Ptrh1, Puf60, Pum1, Pwwp3a, Pym1, Qrfp, Qrich1, Qsox2, Rab13, Rab14, Rab1a, Rab1b, Rab21,
Rab24, Rab3gap1, Rab6a, Rab8a, Rabl6, Racgap1, Rad1, Rad21, Rad23a, Rad23b, Rae1, Raf1, Ralgapb, Ranbp2, Ranbp3, Ranbp6, Rangap1, Rap2a, Rapgef1, Rapgef3, Rapgef6, Raver1, Rbbp4, Rbbp8, Rbck1,
Rbfox2, Rbl2, Rbm15, Rbm19, Rbm25, Rbm26, Rbm34, Rbm39, Rbm4, Rbm4b, Rbm5, Rbms2, Rbmx, Rbx1, Rcan1, Rcc1l, Rcor2, Rela, Rexo1, Rfx3, Rhoc, Rhod, Rit1, Rlf, Rmdn2,
Rmnd5b, Rnd2, Rnf114, Rnf121, Rnf169, Rnf215, Rnf220, Rnf26, Rnf4, Rnf41, Rnf44, Rnpc3, Rpap1, Rpf1, Rpf2, Rpl10, Rpl13a, Rpl22, Rpl23a, Rpl27, Rpl30, Rpl35a, Rpl36, Rpl3l, Rpl4,
Rpl41, Rpl6, Rpl7l1, Rpn2, Rpp30, Rprd1b, Rprd2, Rps11, Rps12, Rps19, Rps19bp1, Rps26, Rps27, Rps28, Rps3, Rps6kb2, Rptor, Rreb1, Rrm1, Rrp12, Rrp15, Rrp7a, Rrp9, Rsbn1, Rsbn1l,
Rsrc2, Rtkn, Rtn4ip1, Rufy1, Rundc1, Runx1, Runx3, S100a2, S100a4, Sack1h, Safb, Safb2, Samd14, Samm50, Sarnp, Sart1, Sart3, Sass6, Sbf1, Sbno1, Sbno2, Scaf8, Sccpdh, Scfd1, Sclt1,
Scrt1, Scyl3, Sde2, Sdf4, Sdhb, Sec13, Sec16a, Sec23b, Sec23ip, Sec24c, Sec62, Selenot, Senp2, Serac1, Serbp1, Serinc5, Sertad2, Sf3b1, Sf3b2, Sap130, Sf3b3, Sf3b4, Sfpq, Sfswap, Sfxn1, Sfxn5,
Sh3bp5, Sh3bp5l, Sh3gl1, Sharpin, Shc1, Shld1, Shoc2, Shq1, Sin3a, Sin3b, Sir2l1, Sirt1, Sirt5, Sirt6, Sirt7, Ska2, Skap2, Slbp, Slc10a7, Slc11a2, Slc12a6, Slc17a5, Slc19a2, Slc20a1, Slc20a2,
Slc25a10, Slc25a25, Slc25a26, Slc25a35, Slc25a44, Slc25a45, Slc25a5, Slc2a1, Slc30a5, Slc33a1, Slc35b1, Slc38a1, Slc39a3, Slc39a7, Slc43a2, Slc44a4, Slc4a1ap, Slc5a6, Slc61a1, Slc68a1, Slc72a1, Slc9a1, Slmap, Sltm, Slx4ip,
Smarca5, Smarcb1, Smarcd2, Smarcd3, Smc3, Smdt1, Smg5, Smg8, Smim10l1, Smim11, Smndc1, Smpd4, Smug1, Smyd4, Smyd5, Snap23, Snrnp35, Snrpc, Snrpd3, Snrpg, Snw1, Snx1, Snx13, Snx27, Snx31,
Snx4, Snx5, Socs2, Socs3, Socs5, Son, Sorbs2, Sorcs2, Sp1, Spag5, Spag7, Spc24, Spcs2, Specc1, Spef1, Spg11, Sphk1, Sphk2, Spindoc, Spns1, Spout1, Sppl3, Spred2, Spryd4, Srebf1,
Srebf2, Srek1, Srgap3, Srp19, Srp68, Srsf1, Srsf2, Srsf3, Srsf5, Srsf7, Srxn1, Ssh2, Ssr2, Ssu72, St7l, Stard6, Stard7, Steap1, Stk10, Stk11, Stk40, Stn1, Stradb, Strip1, Strn,
Strn3, Stub1, Stx7, Stxbp3, Sucla2, Sufu, Sugp1, Sugp2, Sugt1, Sumf1, Sumo2, Surf1, Surf2, Suv39h2, Suz12, Svil, Swap70, Syde1, Sync, Synj2, Sys1, Syt12, Szrd1, Tab1, Tab3,
Taco1, Taf12, Taf13, Taf2, Taf3, Taf5, Taf6, Taf8, Tanc1, Tango6, Taok1, Taok2, Tardbp, Tbc1d14, Tbc1d15, Tbc1d17, Tbc1d2, Tbc1d22b, Tbcc, Tbce, Tbck, Tbrg4, Tceanc, Tcerg1, Tcf25,
Tcf4, Tcp1, Tcp11l1, Tcta, Tctn2, Tdrd3, Tedc1, Tedc2, Tef, Tet2, Tex14, Tfb2m, Tfrc, Tgds, Tgif1, Thap1, Thap3, Thoc1, Thoc6, Thrap3, Thtpa, Tia1, Tial1, Timm22, Timm44,
Timm50, Tinf2, Tjap1, Tkfc, Tlk2, Tm2d1, Tm9sf4, Tmbim4, Tmbim6, Tmcc1, Tmcc3, Tmco1, Tmed10, Tmed9, Tmem101, Tmem102, Tmem106b, Tmem107, Tmem11, Tmem116, Tmem126b, Tmem131, Tmem161a, Tmem168, Tmem17,
Tmem214, Tmem216, Tmem242, Tmem259, Tmem39b, Tmem59, Tmem80, Tmem87b, Tmem94, Tmod3, Tmub2, Tmx2, Tnfaip1, Tnfrsf12a, Tnks2, Tnrc6a, Tnrc6b, Toe1, Tollip, Tomm20, Tomm22, Tomm34, Tomm40l, Tonsl, Top1,
Top3a, Topors, Tor1a, Tor1aip2, Tor2a, Tor4a, Tpgs1, Tpi1, Tpst2, Tra2a, Tra2b, Tradd, Trappc13, Trappc8, Trib1, Trim17, Trim2, Trim41, Trim46, Trim59, Trim69, Trip11, Trir, Trit1, Trmo,
Trmt1, Trmt44, Trnau1ap, Troap, Trpc1, Trpc4ap, Trub1, Trub2, Tsc1, Tsc22d2, Tsnaxip1, Tsr2, Tssc4, Tssk6, Ttc27, Ttc33, Ttll11, Ttll12, Ttll13, Tuba1a, Tuba1b, Tubb2b, Tubd1, Tubgcp3, Tug1,
Tulp4, Twnk, Txn2, Txndc15, Txnip, Txnl4b, Tyw2, U2af1, U2surp, Uba1, Uba2, Uba3, Ubb, Ube2d3, Ube2g1, Ube2g2, Ube2l3, Ube2l6, Ube2m, Ube2q1, Ube2v2, Ube3a, Ube3b, Ube3c, Ube4b, Uba52,
Ubiad1, Ubn2, Ubr1, Ubr2, Ubr4, Ubtf, Ubxn11, Ubxn7, Uck1, Ufc1, Umad1, Unc119b, Unc93b1, Upf3b, Uqcc1, Uqcc2, Uqcrc1, Urgcp, Urm1, Urod, Use1, Usf1, Usp10, Usp15, Usp21,
Usp22, Usp30, Usp31, Usp34, Usp36, Usp38, Utp20, Vac14, Vcan, Vcpkmt, Vdac2, Vdr, Vezf1, Vim, Vma12, Vmac, Vps11, Vps26c, Vps33a, Vps35l, Vps50, Vps51, Vps52, Vwa8, Wars2,
Wasf2, Washc4, Washc5, Wbp11, Wbp1l, Wdr18, Wdr20, Wdr33, Wdr36, Wdr43, Wdr48, Wdr70, Wdr75, Wdr77, Wipf2, Wipi1, Wiz, Wrap53, Wrnip1, Xiap, Xkr6, Xpc, Xpo4, Xpo6, Xrcc4,
Yars2, Ydjc, Yeats4, Yif1a, Yme1l1, Yod1, Ythdf1, Ywhae, Ywhah, Ywhaz, Zbtb11, Zbtb17, Zbtb22, Zbtb40, Zbtb7a, Zc3h10, Zc3h11a, Zc3h18, Zc3h3, Zc3h4, Zc3h6, Zc3h7a, Zc3hav1, Zc3hc1, Zcchc10,
Zcchc14, Zcchc24, Zcchc4, Zcchc7, Zcchc8, Zdhhc17, Zfand1, Zfat, Zfc3h1, Zfp1, Pex1, Zfp37, Zfp41, Zfp62, Zfp82, Zfp91, Zfpm1, Zfx, Zfyve26, Zhx1, Zhx2, Zmat2, Zmynd8, Znfx1, Znhit2,
Zranb3, Sp2, Zswim1, Zwint, Zyx, Zzz3
